Organism: Schizosaccharomyces pombe
Source: PomBase single-locus phenotype annotations

Genes whose perturbation gives this phenotype (12):
- smp2 (protein smp2): smp2delta (deletion, microscopy) PMID:30925937
- htb1 (histone H2B Htb1): htb1-P102I (amino_acid_mutation, Not assayed or wild type, cell growth assay) PMID:40402811; htb1-D67H (amino_acid_mutation, Not assayed or wild type, cell growth assay) PMID:40402811; htb1-G52C (amino_acid_mutation, Not assayed or wild type, cell growth assay) PMID:40402811; 8 more
- fft3 (protein Fft3): fft3delta (deletion, cell growth assay) PMID:28218250
- dsk1 (SR protein-specific kinase Dsk1): dsk1delta (deletion, cell growth assay) PMID:39789818
- SPOM_SPBC30B4.09 (uncharacterized protein): SPBC30B4.09delta (deletion, microscopy) PMID:30925937
- eaf1 (RNA polymerase II transcription elongation factor Eaf1): eaf1delta (deletion, cell growth assay) PMID:17150956
- fft1 (histone chaperone/ATP-dependent chromatin remodeller Fft1): fft1delta (deletion, cell growth assay) PMID:28218250
- fft2 (protein Fft2): fft2delta (deletion, cell growth assay) PMID:28218250
- hrp1 (CENP-A chaperone, CHD family Hrp1): hrp1delta (deletion, cell growth assay) PMID:22990236
- ell1 (RNA polymerase II transcription elongation factor Ell1): ell1-1-353 (partial_amino_acid_deletion, Not assayed or wild type, cell growth assay) PMID:29043956
- smp4 (protein Smp4): smp4delta (deletion, microscopy) PMID:30925937
- smp1 (protein Smp1): smp1delta (deletion, microscopy) PMID:30925937

Phenotype: normal growth on 6-azauracil
A phenotype in which vegetative cell population growth is normal (i.e. indistinguishable from wild type) in a medium containing 6-azauracil.
Identifier: FYPO:0005517
Synonyms: normal cell population growth in presence of 6-azauracil; normal cell population growth on 6-azauracil; normal vegetative cell population growth on 6-azauracil
Parent terms: is a normal vegetative cell population growth
